Gene set: Hypereosinophilia
Species: Homo sapiens
Database: Enrichr library DisGeNET
Set type: genes associated with a disease
Resource: https://www.disgenet.org

Genes (31):
ASXL1 CAPN3 CCR3 CD52 CSF2 DOCK8 ETNK1 ETV6 F3 FIP1L1 IFNG IL13 IL2 IL2RA IL3 IL5 IL5RA IL6 ISG20 JAK2 KIT PAFAH1B1 PDGFRA PDGFRB RRAGA
RUNX1 SF3B1 SMARCB1 STAT3 TET2 YWHAE
